Gene list: 18366635-Table1
Species: Homo sapiens
Database: Harmonizome dataset GeneSigDB Published Gene Signatures
Study: PMID:18366635
Link: http://genesigdb.org/genesigdb/signaturedetail.jsp?signatureId=18366635-Table1
Set type: PubMedID
Association: gene-PubMedID associations by PubMedID of publication reporting gene signature
Measurement: association by data aggregation

Genes (26):
AHNAK, BBS4, BTG3, CA12, CXCR4, DAPK1, E2F3, GATA3, JADE2, KLHDC3, KRT7, MAPK3, MCM5, MED13L, MELK, METRN, NME3, PDE4B, PISD, SCCPDH, SREK1, SRPK1, SSR1, STIL, THNSL2,
TSPAN31
